# vesicle membrane

Organism: Homo sapiens
Source: Harmonizome dataset COMPARTMENTS Text-mining Protein Localization Evidence Scores
Set type: cellular component
Association: protein-cellular component associations from automated text-mining of biomedical literature
Measurement: association by text-mining

The lipid bilayer surrounding any membrane-bounded vesicle in the cell. (Gene Ontology, GO_0012506)

Genes (791):
ARF1, MYO1G, GP2, AKAP13, ARHGAP45, COPE, ACR, HAS1, COPB2, SYP, SPAM1, DNAH8, RAB3A, DBH, NSF, KRT38, HLA-A, ARF3, CD46, CDKN2A, RAB1B, SLC18A2, SAR1A, VAPA, RAB3D,
RAP2B, VAMP2, ARFGAP2, ANXA7, ATP12A, ATP4A, SYT1, SNAP91, SEC13, ACRV1, SYN1, ANXA4, COPA, AP2B1, SCG3, KRT37, SYNPR, CALM2, CALM3, CALM1, AP1M2, KRT36, MGAM, AP2M1, SLC11A1,
RAB27A, LAMP1, TYR, TF, DNAJC6, CHGA, VAMP3, SEC24B, DECR1, SNAP23, ARF4, CGB7, CGB5, MSH6, STON2, ARFGAP3, VAMP1, CPE, CGB3, SYCN, CGB8, SEC24D, RPH3A, SPACA1, GOLPH3,
PLA2G1B, AMPH, ADM, ABCA3, TYRP1, ATP11A, ATP6V0A1, DNAJC5, RAB2A, MLPH, HSPA8, HLA-C, STXBP1, SEC24C, ALB, ADORA3, SCAMP1, COPB1, ARHGAP23, ZP3, CYTH1, CYP51A1, COPG2, TGOLN2, STX1A,
ATP6AP1, ZPBP, COPZ2, EPS15, ZP2, RAB3C, ARHGAP20, INS, SLC11A2, CHGB, ARHGAP25, ARHGAP12, ARHGAP19, EEA1, FTL, FTH1, UGT2B17, OCA2, SNAP25, SLC30A10, SYT3, BATF2, LMAN1, RCAN1, RAB10,
ARHGAP22, SUPT20H, NT5E, ALPG, ARHGAP9, ALPL, ALPP, PAM, CSN1S1, ARF5, PRDM11, RAB1A, TFRC, TCHP, CD4, AQP6, RAB26, MYO5A, ATP8A1, HMGA2, SYPL1, TMED10, SRGAP1, ARFIP1, STX4,
AGAP1, TMED2, COPZ1, ARF6, PLD1, ARHGAP6, CYB561, ODAPH, STX18, CDC42, ARHGAP26, CCK, ANXA1, GMIP, NAPA, SLC35F1, PNLIP, A2M, RAC2, CORO7, TFAP2A, CANX, ICA1, TMEM190, STPG1,
HIP1, STX3, SRC, ASAP1, CALCRL, TBC1D10B, CD55, CD63, ARFIP2, SV2A, MYO5B, SPACA4, PTPN9, GSTA2, KDELR1, ANXA5, NAV2, SEC24A, ZNRF2, AP2S1, IZUMO1, CHN1, ZAN, ADCY2, KCNK3,
SLC30A3, ESX1, RAMP2, ST8SIA5, ARHGAP27, ABCA7, ATP6V0E1, ANXA2, PLIN3, AP1G1, POMC, PACSIN3, UMOD, MTBP, GAK, PRF1, SRGAP3, GSTA3, ANXA6, GSTA4, ITGA2, ANXA3, HLA-B, GSTA1, SCYL1,
ZNRF1, ARHGAP21, PEX11B, CORO1A, RAB3B, ARHGAP15, SLC48A1, ENTPD1, ARHGAP24, EPN1, RAB5A, SYT2, ARHGAP17, SYT4, IGLV1-50, PSMD8, AP3B2, ARHGAP5, LPO, SYNGR3, ARRB1, SYTL1, RHOU, PLD4, HYAL4,
STX6, SCG2, TEKT3, RAB28, PGRMC1, DHX9, SLC30A8, ERVW-1, ACP3, FURIN, ARCN1, SCAMP2, SEH1L, PIK3C3, PMEL, SEC31B, STYX, AAK1, SYK, NUP85, PLD2, WDR72, TH, RABEP1, ARHGAP4,
ZPBP2, HBA2, SEC23A, PLCB1, ZG16B, GPR15, GLB1, WASL, HAL, PIK3R1, INPP5B, SLC17A7, SYNGR1, AQP1, M6PR, PROC, ADAR, PIK3R2, SLC18A3, SLC32A1, NPS, SSR1, STX2, MAFG, HSPA4,
HBA1, LMAN2, PTPRN, UHMK1, NCDN, SELP, SLC30A4, AP1B1, CST3, C4BPA, ZNF77, SYN3, DNM1, LTF, ARHGAP10, PI4KA, CTSB, AZU1, FGR, MIDN, CD59, STX1B, STX5, SLC6A4, AP1S2,
MIA2, TEX101, STARD8, SPINK2, NUP107, DRD3, GALNT3, CHN2, DCTN1, CAT, RAB27B, CPLX2, MOBP, MARCKSL1, MPO, SPIRE2, GAPVD1, DPEP3, AZIN1, PCSK2, TRAC, DPEP2, C4B, DAB2, ESYT2,
CAPN8, KCNK9, PACSIN1, PENK, RACK1, DSE, GRK4, KLHL12, NLRX1, GSN, TLR2, TEKT1, AHRR, MREG, NPY, PICALM, PLCD1, SCARF1, ABCB11, NUP133, RAB15, PRTN3, RASGRP3, POU2F3, GDI2,
CEL, HCK, HPD, PRB3, UTY, SNX33, TSPAN7, CSTA, ST8SIA6, RACGAP1, KRT32, SCNN1G, KRT35, KIF13A, SLC2A8, LDLRAP1, DHX36, GSTM1, SLC2A12, ARHGAP18, SLC9B2, SIGLEC7, ACE, AP1AR, ADORA2B,
MAFF, SYNRG, GCM2, CD207, CERS2, NECAP1, PDE4C, SYNJ1, C19orf48P, GCNT1, TXNDC17, WDR36, LY9, ST8SIA4, DDX56, ULBP2, PDCD6IP, KRT75, PDGFB, BOLL, BCL2A1, SNX9, MAF, RAP1A, KRT31,
ADRB2, TBC1D10A, CTSH, PI3, FIG4, RAB20, IRGM, DNAJA2, NUP37, ARAP1, HELB, KLC2, ST6GAL1, COPG1, CPB1, SEC31A, CDK13, FLNB, RDH5, MIA3, VWF, AP1S1, ABCA12, ITGAM, PREB,
SSX2IP, RFK, NAPG, CTSG, ARFRP1, EDF1, RD3, SERPINC1, KLC3, HPCA, AP1M1, TALDO1, CD1B, PLAT, PPAN, HYAL1, SNAPIN, SOS1, TECR, RBBP7, FCGR2A, KCNK6, ADGRL4, GADD45A, GSAP,
NAGK, ARHGAP1, HLA-DQB1, MAFB, DBN1, DDX1, PIP5K1C, HOOK3, SMR3B, NTSR1, INPP5J, CLCN1, RAMP1, RPS13, RAB13, CTSD, CDK20, BAIAP2L1, PLG, RNF19A, ENTPD8, LAMP2, SYT6, REG1A, NTS,
BTK, VEZT, CD80, CALCOCO2, MYO7A, ARSA, RAB5B, VPS33B, PSMC3, PSMA1, ENTPD3, REG3A, SNX3, CPD, KRT84, PDE1A, EXT2, DPEP1, CREB3L4, GNAZ, ABCB9, RAC3, RILP, RAC1, PHB2,
KCNQ1, ENGASE, VAMP7, SERPINB1, PLA2G5, ANXA11, STX17, MAP9, PNPLA2, RAPGEF3, KLB, GJA4, NOXA1, DENND1A, USP5, BET1, HSPA9, SCFD1, UCHL3, BLOC1S6, ABAT, STOM, TRIM32, CBR1, FCN1,
RGS19, RAMP3, ATN1, DBNL, SYN2, AQP5, STT3A, PMP2, BICD2, PIP4K2A, DVL2, RNASEH2A, CABIN1, SPINT1, TRIP11, NOXO1, GOSR2, RBSN, DNAJB6, PCLO, TAP1, TPRG1L, SELENBP1, DYSF, UGDH,
NEUROG1, BPI, PLCZ1, KRT83, NDN, RPL19, RTN1, SERPINA4, FLOT1, HLA-DRB1, ST8SIA2, PDE4B, SSR2, TFIP11, NUP153, RICTOR, OSGEP, KIF5C, GOLGA3, TAPBP, PGAM1, DMRT1, SLC25A17, RAB12, GGA3,
HERC1, CTSL, OCRL, DDIT3, RAB11B, AP3B1, GLA, CYBB, SFTPC, GCDH, DRD4, CYP1A2, PROS1, TARP, FYB1, RAB43, FGF7, F3, MIP, XDH, MNT, F2, CHKA, HLA-DMA, KTN1,
GIPC1, LYST, PSEN1, GLUL, CR1, PCCA, PAH, RAP1GAP, PCSK1, BOC, USE1, FUT4, CLPS, SERPINB8, SCARB2, RTKN, CLIC1, CYBA, GOPC, BLOC1S2, NDUFAB1, F2R, DNAI1, CDC16, NOD2,
C1R, PPBP, OGDH, GUSB, AKAP12, ITGA2B, GRIK4, PKN1, DCSTAMP, PAEP, SERPINA5, INPP5D, BMP1, C1S, VAMP8, TMSB4X, TRH, CD68, MGAT4C, EXT1, CPA6, RAB6A, EZR, MITF, CPLX1,
PLIN2, APC, PGD, CDK5R1, NPTXR, SLC20A1, GGA1, PLAUR, MRM2, EDN1, ADCY4, CLPB, CAND1, PTPA, MMRN1, ADCY7, MTA1, RER1, GCNT4, PDZK1, DNTT, NT5C1A, ACP2, PGAM2, GHRHR,
NCS1, KCNJ4, MRS2, TRAF1, P4HTM, FOXG1, PRIMA1, TNFRSF14, SREBF2, SH3GL2, SYBU, PDE4D, ADCY5, RCVRN, SEMG1, UBA1, VGF, RASD1, CD9, HAND2, TFR2, IL4R, CD19, BICD1, NME3,
CCNE1, MYO10, FOXL2, DNM3, GJA1, ESPN, IFT122, KLK1, ADCY3, PGR, BPGM, ADCY1, IFI30, COG2, NME4, HIP1R, MYO1B, CD164, STING1, ERP29, MBTPS1, SLPI, BCS1L, PER3, ABCG4,
ADCY9, KLRC3, SRI, LGALS3, IL2, TRPV4, HSPA1B, PEX3, GCNT2, TPPP, HNF1A, GRIK1, GAD2, YKT6, CD79A, SNORA29, TLR9, CLINT1, SLC25A3, APBA3, PLSCR1, NPEPPS, ADGRL1, MMD, SCAP,
SH2D1A, PCSK6, MSMB, MVP, C4A, HCFC1, SSB, PTPRD, RHO, AMPD2, SORL1, MCOLN1, CKB, KCNJ3, SEBOX, VDAC2
